# DPF3 (double PHD fingers 3)

Organism: Homo sapiens
Source: ChEA3 tissue library, liver
Content: genes co-expressed with the factor in samples of this tissue

Co-expressed genes (300):
CR1L, TRAK2, HEMGN, RHCE, EPB42, IL40, OSBP2, SLC22A16, TENT5C, TSPAN32, TRIM10, UROD, TMCC2, HBA1, KAT2B, PHOSPHO1, GYPE, ABCB10, FECH, HBA2, MYL4, XPO7, E2F2, BPGM, KLF1,
ABHD5, SLC4A1, FBXO7, ALAS2, AHSP, ANKLE1, MFSD2B, SHISA7, TAL1, DCAF12, GATA1, GYPA, PIM1, GYPB, NFE2, CTC-756D1.1, EIF5AP2, YPEL4, HMBS, RUNDC3A, AC104389.1, LYL1, GYPC, KRT1, ABCC13,
TSPO2, ERMAP, BTNL10P, DMTN, FHDC1, RIPOR3, EPOR, FLACC1, ICAM4, SPMAP2L, HBM, FAM117A, KEL, Z84721.4, ACSL6, SLC14A1, CPOX, RHD, HBB, IFIT1B, MYT1, TANGO2, HBZ, ADD2, SGMS1,
BLVRB, GMPR, RFESD, GLRX5, PIP5K1B, CD36, HBQ1, MARCHF8, HMGB2, CDC27, NATD1, RPP40P2, MOB1B, PPOX, C11orf21, ZFAND4, GKN2, MINPP1, TMEM131L, NT5DC4, UBR2, STRN3, REXO1L4P, TBC1D23, TFDP1,
HBG2, ASH2L, OPA1, KATNAL1, DHRS13, RBM38, OR10X1, SPATA9, YOD1, MPP1, HBZP1, XK, USP15, PPM1A, SNCA, KIAA0586, TREML2, CLK3, TBCEL, GAB3, FBXO30, VCF1, SPTB, METTL4, KIAA1586,
SOX6, TXNDC16, TRIM58, RAB2B, FAM178B, PRDX2, EPB41, SDE2, TCP11L2, SLC22A4, OR2W3, BTRC, DCUN1D1, SMIM1, GPCPD1, GTF2A1, ATP1B2, C9orf40, C21orf58, LBR, FGFR1OP2, CDKN2D, NEK1, NMNAT3, UROS,
HELQ, ZNF273, ACHE, NAA50, UBAC1, MLH1, TPP2, IBA57, HTRA2, SIGLEC29P, SLC38A5, TCEANC, USP32, RNF123, ARHGAP19, FOXD4L1, TMOD1, AC073850.6, FBXO34, TDRD3, ZNF451, RP11-285A15.1, KIF15, AMMECR1, MIGA2,
SSX2IP, MYNN, PPEF2, OR51A1P, BNIP3L, ARMC8, RHAG, AC007256.5, DNAJC6, ATP7A, ZNF619, AP5M1, RNGTT, MIER1, CPEB4, SPAST, SLC25A37, FANCM, NCOA4, JAK2, CCNDBP1, DDI2, PBRM1, SLFN14, PABIR1,
DUSP21, ATOSB, AC092642.1, ZDHHC17, VRK1, BTK, NRSN1, OSBPL6, SPTA1, CTD-2008P7.7, ST8SIA1, CRPPA, FAXDC2, STRADB, ODAD4, MARK3, PHF7, FRRS1, RAB3IL1, EXOC5, ANK1, DYRK3, PIGQ, ZBTB11, RP13-228J13.6,
MARCHF3, ERI2, CD200R1, EPS15, TAFA2, ATG14, PIK3CA, GAB1, GFI1B, LRRN3, NARF, CRB1, CEP57L1, SWT1, ZNF367, SPECC1, MORC3, B3GALNT1, UBR1, XRN1, ACAP2, GAPVD1, CEP44, BEST3, CASS4,
EHD3, AC083760.1, UBR7, CLCN3, TOMM22P1, ABCB7, SLC9A9, RAP1A, ATG2B, HK1, SLC11A2, MIMS2, KCTD9P1, USP9YP34, SLC25A21, RNF6, CLCN4, MAP2K3, SP4, BMP2K, SLC36A1, RP11-512G4.1, RP11-712C7.2, CFAP210, RAPGEF2,
GPALPP1, CTB-127M13.1, CPSF2, ZNF582, DENND4A, SENP7, FBXO9, AC096949.1, TEC, HBS1L, NF1P10, RP11-665C16.1, DCLRE1A, NHLRC4, TOGARAM1, MAPK14, KBTBD8, BACH1, DCK, PCGF5, STYX, TCEAL5, AP4S1, MTMR12, MTCYBP2
